Organism: Escherichia coli K-12
Source: Gene Ontology annotations
Aspect: biological process
Evidence codes: IMP mutant phenotype

Genes annotated directly (1):
- nupG (nucleoside:H(+) symporter NupG): acts upstream of or within, IMP PMID:374403

GO term: adenosine transport
The directed movement of adenosine, adenine riboside, into, out of or within a cell, or between cells, by means of some agent such as a transporter or pore.
Identifier: GO:0032238
Parent terms: is a nucleoside transport
